Organism: Homo sapiens
Source: Enrichr library Rummagene signatures
Set type: gene sets mined from supplementary tables of open-access papers
Resource: https://rummagene.com/

Labelled up (16):
- CRYAB (crystallin alpha B)
- LDLR (low density lipoprotein receptor)
- TCIRG1 (T cell immune regulator 1, ATPase H+ transporting V0 subunit a3)
- PLCG1 (phospholipase C gamma 1)
- MAP1B (microtubule associated protein 1B)
- GSK3B (glycogen synthase kinase 3 beta)
- GRB10 (growth factor receptor bound protein 10)
- APLN (apelin)
- BMPER (BMP binding endothelial regulator)
- PTPRK (protein tyrosine phosphatase receptor type K)
- STAT3 (signal transducer and activator of transcription 3)
- MIA3 (MIA SH3 domain ER export factor 3)
- PDGFRB (platelet derived growth factor receptor beta)
- KIDINS220 (kinase D interacting substrate 220)
- PDGFC (platelet derived growth factor C)
- INHBA (inhibin subunit beta A)

Set: PMC9538974-JCB 202111137 TableS3.xlsx-AD16 EX527 Up Genes GO BP-Unnamed 34
Study: PMC9538974
